# N,N-dimethylarginine

Organism: Homo sapiens
Source: Probes & Drugs

Targets (7):
- NOS2 (nitric oxide synthase 2): inhibitor
- TSHR (thyroid stimulating hormone receptor): biochemical pActivity 5.4
- BLM (BLM RecQ like helicase): biochemical pActivity 4.5
- NOS1 (nitric oxide synthase 1): cellular pActivity 6.17
- PMP22 (peripheral myelin protein 22): biochemical pActivity 4.02
- NFKB1 (nuclear factor kappa B subunit 1): biochemical pActivity 4.55
- NOS3 (nitric oxide synthase 3): inhibitor
